# Childhood leukemia

Organism: Homo sapiens
Source: miEAA, MNDR precursor

microRNAs (2):
hsa-mir-494, hsa-mir-320a
